# Hrd1p ubiquitin ligase ERAD-L complex

Organism: Sus scrofa
Source: Gene Ontology annotations
Aspect: cellular component
Evidence codes: IEA electronic annotation

A multiprotein complex that recognizes and ubiquitinates proteins with misfolded luminal domains during ER-associated protein degradation (ERAD). In S. cerevisiae, this complex contains the ubiquitin ligase Hrd1p.

Genes annotated directly (2):
- SYVN1 (synoviolin 1): part of, IEA
- SEL1L (SEL1L adaptor subunit of ERAD E3 ubiquitin ligase): part of, IEA

Identifier: GO:0000839
Parent terms: is a Hrd1p ubiquitin ligase complex
